Campomelic dysplasia ORPHA:140
Homo sapiens, Enrichr library Orphanet Augmented 2021

Set type: genes associated with a disease
Resource: http://www.orphadata.org/

Genes (101):
AADAT, ADCY6, AGAP1, AMOTL2, ANTXR1, APBB2, ARHGAP39, ATP1B1, BCAR1, CADPS2, CAMK2N1, CAP2, CCN1, CCND1, CHST3, CLDN12, CNN3, COL16A1, CPE, CTTN, DAB2IP, DDAH1, DDR1, DENND2B, DLG5,
DOCK1, DST, EFNB2, EGFR, ENAH, EPB41L1, EPB41L4B, EPHA2, ERRFI1, FAT1, FHOD3, FKBP9, FLRT3, FRAS1, GAREM1, GNA11, GNG12, GPC1, HSPA12A, KIAA1217, KITLG, LARP6, LGR4, LIFR, LRIG3,
LRP4, MAGI1, MAP1B, MID1, MYO1B, MYO6, NAV2, NCKAP1, NFIB, NGEF, NR2F1, NR2F2, NUAK1, PARD3, PARVA, PCGF2, PFN2, PLS3, PLXNB1, PRICKLE2, PTPN21, PTPRF, PTPRG, PTPRK, PTPRU,
RBFOX2, RND3, RTKN, S100A16, SCARA3, SEZ6L2, SH3BP4, SH3D19, SHROOM2, SHROOM3, SLC44A3, SMARCA1, SNX7, SOX9, SPRY4, SYT7, TANC1, TEAD1, TJP1, TMEM54, TRIM2, TSPAN6, VWA1, WWC1, WWTR1,
YAP1
